Organism: Homo sapiens
Source: Harmonizome dataset DisGeNET Gene-Disease Associations
Set type: disease
Association: gene-disease associations curated from genetic association studies
Measurement: genetic association by data aggregation from genome-wide association and other genetic association studies

Genes (20):
FGFR3, ALX4, P4HB, IL11RA, BPNT2, MASP1, BCL11B, SLC25A24, TWIST1, FGFR1, TCF12, POR, RECQL4, CCBE1, SEC24D, EFNB1, RAB23, FGFR2, ZIC1, GTF2E2

Set: Coronal Craniosynostosis
Premature closure of the coronal suture of skull. (Human Phenotype Ontology, HP_0004440)
Link: https://www.disgenet.org/browser/0/1/0/C1856266
